Organism: Homo sapiens
Source: Probes & Drugs

Targets (7):
- LMNA (lamin A/C): biochemical pActivity 5.8
- CYP3A4 (cytochrome P450 family 3 subfamily A member 4): biochemical pActivity 4.8
- ALDH1A1 (aldehyde dehydrogenase 1 family member A1): biochemical pActivity 4.35
- ACE (angiotensin I converting enzyme): biochemical pActivity 6.86
- ALOX15 (arachidonate 15-lipoxygenase): biochemical pActivity 4.4
- ACHE (acetylcholinesterase (Yt blood group)): biochemical pActivity 5.92
- TSHR (thyroid stimulating hormone receptor): biochemical pActivity 5.55

Compound: DICHLORVOS
